# Subarachnoid Hemorrhage, Aneurysmal

Organism: Homo sapiens
Source: DisGeNET, all sources
Class: Pathologic Function

Score 0.3 or more (8):
ADORA1, CASP3, EDN1, EDNRB, NOS2, PPARG, NTN1, UNC5B

UMLS: C0751530
